Organism: Caenorhabditis elegans
Source: WormEnrichr library RNAi Phenotypes WormBase 2018
Set type: genes associated with a phenotype

Genes (736):
aars-1 abi-1 acdh-13 acdh-4 act-1 act-2 act-3 act-4 act-5 ada-2 adk-1 adsl-1 adss-1 aff-1 agef-1 ahcy-1 algn-11 alh-13 alh-6 ani-1 ant-1.1 ant-1.3 ant-1.4 apc-17 apc-2
arl-1 arp-1 arx-2 asd-2 atad-3 atp-2 attf-3 B0280.9 bar-1 bcs-1 best-7 bop-1 brf-1 btbz-2 bud-13 bud-31 bus-24 byn-1 C03D6.1 C06A5.3 C08F8.2 C16A3.5 C16A3.6 C16C10.1 C18A3.3
C23H3.5 C24H11.2 C26F1.3 C27F2.4 C29F9.8 C29F9.9 C34C12.8 C37C3.2 C37H5.5 C43E11.9 C47E12.2 C48B4.9 C48B6.2 C49A1.1 C50F4.12 C50F4.4 C53H9.2 capg-2 cbd-1 ccdc-55 ccf-1 cchl-1 ccnk-1 cct-1 cct-2
cct-4 cct-5 cct-7 cct-8 cdc-25.2 cdc-37 cdc-42 cdc-48.3 cdc-6 cdk-12 cdt-2 ceh-20 ceh-22 cel-1 cgh-1 chc-1 chp-1 cin-4 clpp-1 clsp-1 cmd-1 col-108 col-117 col-125 col-154
col-155 col-3 copb-2 copg-1 copz-1 cox-11 cox-6B cpf-1 cpf-2 cpr-9 crn-1 crn-3 ctps-1 cul-1 cwc-15 cyd-1 cyk-1 cyk-4 cytb-5.1 czw-1 D1046.2 D2030.2 D2030.3 dab-1 dad-1
dars-1 daz-1 dbr-1 dcaf-1 dcaf-13 dcp-66 ddb-1 ddx-15 ddx-27 ddx-46 die-1 dlat-1 dlc-1 dli-1 dlst-1 dmd-5 dnj-21 dnj-22 dnj-8 dohh-1 dyci-1 dyn-1 E02H1.1 ears-2 ech-1.2
ect-2 eef-1B.1 efl-3 efr-3 egl-15 egl-43 egl-45 eif-1.A eif-2Bbeta eif-2Bdelta eif-2Bgamma eif-3.B eif-3.D eif-3.E eif-3.F eif-3.H eif-6 ekl-4 elac-2 elc-1 emb-9 emc-1 emc-2 enol-1 enpl-1
epc-1 epg-2 epi-1 epn-1 eps-8 erfa-1 erfa-3 erm-1 erp-44.1 evl-14 exos-3 exos-7 F07E5.5 F10E7.5 F10E7.6 F10E9.4 F10E9.5 F13H8.2 F16B4.5 F16B4.6 F23B12.7 F23F1.5 F23H11.2 F25H2.4 F25H5.10
F25H8.2 F26A10.2 F26E4.4 F27C1.3 F28E10.4 F29A7.6 F29B9.8 F30A10.9 F31C3.6 F31D4.2 F37C12.14 F39G3.5 F42C5.9 F44G4.1 F46B6.6 F49C12.12 F52C6.12 F52C6.13 F53B6.5 F53H1.4 F54C9.9 F54D1.6 F54D5.5 F55F10.1 F55F8.2
F56B3.4 F57B10.8 F58B3.4 fars-1 fat-2 fat-6 fat-7 fbf-1 fbf-2 fkh-6 fog-3 fos-1 frm-10 ftt-2 fubl-4 fum-1 fzy-1 garr-1 gars-1 gas-1 gbf-1 gei-4 gex-3 gfi-2 gfm-1
gkow-1 glb-4 gld-1 gld-2 gldi-1 gldi-11 gldi-7 glp-4 gop-2 gop-3 gpr-1 gpr-2 grdn-1 gsa-1 gsk-3 gtf-2E1 gtf-2E2 gtf-2F1 gtf-2F2 gtf-2H1 guk-1 gut-2 H06I04.3 H35B03.2 ham-3
haps-1 hars-1 hcp-4 hda-1 him-1 him-10 his-1 his-10 his-14 his-18 his-31 his-38 his-46 his-5 his-50 his-56 his-60 hlh-12 hlh-28 hlh-29 hmg-1.2 hmgr-1 hmgs-1 hmp-2 hmr-1
hpo-19 hpo-31 hrg-13 hsf-1 hsp-1 hsp-110 iars-1 iars-2 icd-1 icln-1 icp-1 idha-1 ifa-3 ifb-1 iff-2 ify-1 imb-2 imb-3 ina-1 ints-1 ints-6 ints-7 inx-11 inx-8 inx-9
itr-1 K03B4.1 K04C2.2 K04G7.1 K07F5.14 K08F9.4 K12H4.5 K12H6.2 kbp-3 kdin-1 kin-21 klp-19 knl-3 lag-2 ldb-1 lelo-4 leo-1 let-268 let-355 let-4 let-504 let-526 let-60 let-607 let-711
let-765 let-805 letm-1 lig-1 lin-12 lin-23 lin-40 lin-41 lin-54 lin-59 lin-7 lpd-2 lpd-6 lpl-1 lpr-5 lsm-4 lsy-12 M04F3.2 M117.3 map-2 marc-2 mat-1 mat-3 mdh-2 mdt-15
mdt-17 mdt-22 mdt-26 mdt-30 mel-11 mel-46 mev-1 mfap-1 mig-15 mig-22 mig-38 mig-6 mma-1 mml-1 moa-2 mog-1 mog-7 mrpl-1 mrpl-10 mrpl-11 mrpl-17 mrpl-2 mrpl-23 mrpl-24 mrpl-4
mrpl-42 mrpl-48 mrpl-50 mrpl-51 mrpl-54 mrps-11 mrps-16 mrps-18.C mrps-18B mrps-18C mrps-2 mrps-21 mrps-22 mrps-23 mrps-27 mrps-5 mrps-9 mua-6 mup-2 mup-4 mus-81 mvb-12 myo-3 mys-1 natc-1
ncbp-1 ncbp-2 ndab-1 ndk-1 ndub-3 ndub-6 nduc-2 nduf-2.2 nduf-9 nfyc-1 nhr-49 nifk-1 nipi-3 nkb-1 nmt-1 nmy-2 nobh-1 noca-1 nol-14 nol-16 nol-53 nol-58 npl-4.1 npl-4.2 npp-1
npp-11 npp-20 npp-4 npp-6 nrf-6 nsf-1 ntl-2.1 nuo-2 nuo-6 nxt-1 ostd-1 oxa-1 paa-1 pab-1 pabp-2 pafo-1 par-3 par-5 par-6 pars-1 pars-2 pas-3 pat-10 pat-2 pat-4
pdcd-2 pdha-1 penr-1 pes-8 pfd-6 pho-1 pigs-1 pkc-3 plc-3 pmlr-1 pold-1 popl-1 popl-7 ppcd-1 pri-1 pri-2 pro-1 pro-2 pro-3 prp-19 prp-21 prp-3 prp-38 prp-40 prp-6
prp-8 psf-2 psf-3 ptc-1 ptc-2 R02F2.7 R07H5.9 R186.3 R186.8 rab-1 rab-10 rab-11.1 rab-11.2 rab-5 rae-1 rbm-28 rbm-34 repo-1 rev-1 rfc-1 rft-1 rft-2 rha-2 riok-1 rme-1
rme-2 rme-8 rnp-4 rnp-6 rnr-2 rpa-1 rpac-40 rpap-2 rpb-11 rpb-6 rpb-7 rpb-8 rpc-25 rpl-12 rpl-18 rpl-23A.2 rpoa-12 rpoa-49 rpom-1 rps-18 rps-8 rrp-1 rsl-24D1 rsp-3 rsp-7
rtfo-1 ruvb-2 sams-3 sams-4 sams-5 sar-1 sars-2 sart-3 sas-4 sas-5 sca-1 scc-3 sco-1 sds-22 sec-20 sec-23 sec-24.1 sec-6 sel-8 sem-5 set-16 sfa-1 sftb-1 sftd-3 skr-1
skr-18 sly-1 smc-3 smgl-1 smgl-2 snap-1 snap-29 snfc-5 snpc-3.4 snr-1 snr-2 snr-4 snr-5 snr-7 snrp-3 snu-13 soap-1 spcs-1 spcs-2 spcs-3 spd-1 spd-2 spdl-1 spg-7 spot-1
sptf-3 sqst-5 srh-49 srpa-68 ssb-1 stc-1 stim-1 stn-1 str-161 suco-1 swsn-3 swsn-7 syf-2 syx-4 syx-5 T01B7.5 T05H4.4 T09A5.5 T14B4.3 T20B12.3 T20B12.7 T22H9.1 T24C4.5 T25G3.3 T27A8.3
tads-1 taf-1 taf-5 tag-267 tag-335 tba-4 tbg-1 tbp-1 tct-1 tfg-1 tftc-3 tin-44 tir-1 tkt-1 tln-1 tom-1 tomm-22 top-1 top-2 tpxl-1 tra-1 tra-2 trd-1 trm-61A trmt-10C.2
trmt-6 trr-1 tsfm-1 tsg-101 tsr-2 ttbk-4 ttbk-6 ttc-4 ttr-14 uba-1 ugt-59 ula-1 unc-112 unc-15 unc-32 unc-45 unc-52 unc-53 unc-97 uri-1 use-1 uso-1 usp-39 utp-11 utp-14
vab-10 vab-23 vap-2 vars-1 vep-1 vha-1 vha-10 vha-13 vha-19 vha-2 vha-4 vha-8 vha-9 vps-35 vps-37 W03F9.2 W04D2.4 W06E11.1 wah-1 wbp-2 wee-1.3 xpo-2 Y111B2A.12 Y19D2B.1 Y39B6A.3
Y39G10AR.9 Y41D4B.11 Y41D4B.4 Y44F5A.1 Y47G6A.15 Y48A6B.3 Y48A6C.4 Y48G1C.8 Y49E10.21 Y49F6B.2 Y51F10.4 Y53C10A.15 Y53C12B.1 Y54E10BR.2 Y54G11A.17 Y62E10A.24 Y6B3B.9 Y71G10AR.4 Y73B3A.1 Y75B8A.7 Y79H2A.3 Y79H2A.4 Y82E9BR.3 yju-2 ykt-6
zfh-2 zipt-11 ZK1127.4 ZK632.2 ZK686.2 ZK686.3 ZK795.3 ZK856.11 ZK856.19 ZK899.2 znf-593

Gene set: receptor mediated endocytosis defective WBPhenotype:0001425
